# regulation of DNA-templated DNA replication initiation (GO:0030174)

Organism: Mus musculus
Source: miEAA, GO Annotations indirect mature

microRNAs (25):
- mmu-miR-101c
- mmu-miR-10a-5p
- mmu-miR-10b-5p
- mmu-miR-1195
- mmu-miR-1199-5p
- mmu-miR-136-5p
- mmu-miR-17-5p
- mmu-miR-201-5p
- mmu-miR-210-3p
- mmu-miR-24-3p
- mmu-miR-290a-5p
- mmu-miR-292a-5p
- mmu-miR-298-5p
- mmu-miR-301b-3p
- mmu-miR-3089-5p
- mmu-miR-339-5p
- mmu-miR-466d-5p
- mmu-miR-466f
- mmu-miR-466i-5p
- mmu-miR-466k
- mmu-miR-466l-5p
- mmu-miR-706
- mmu-miR-709
- mmu-miR-804
- mmu-miR-876-5p
